decreased number of Rad54 foci during cellular response to doxorubicin
Schizosaccharomyces pombe, PomBase single-locus phenotype annotations

A cell phenotype observed in the vegetative growth phase of the life cycle in which the number of sites at which the protein Rad54 (also called Rhp54) accumulates is lower than normal during a cellular response to doxorubicin.

Identifier: FYPO:0004524
Synonyms: decreased number of Rad54 foci during cellular response to doxorubicin during vegetative growth; decreased number of Rhp54 foci during cellular response to doxorubicin; reduced number of Rad54 foci during cellular response to doxorubicin
Parent terms: is a abnormal cellular physical quality phenotype during vegetative growth

Genes whose perturbation gives this phenotype (2):
- hap2 (Ino80 complex subunit): hap2delta (deletion, microscopy) PMID:25701403
- nht1 (Ino80 complex HMG box subunit Nht1): nht1delta (deletion, microscopy) PMID:25701403
